ABCF2
Homo sapiens, miEAA, miRTarBase mature

microRNAs (56):
hsa-miR-103a-3p, hsa-miR-107, hsa-miR-122-5p, hsa-miR-124-3p, hsa-miR-1286, hsa-miR-1301-3p, hsa-miR-1343-5p, hsa-miR-152-5p, hsa-miR-16-1-3p, hsa-miR-16-5p, hsa-miR-182-3p, hsa-miR-186-5p, hsa-miR-1915-3p, hsa-miR-193b-3p, hsa-miR-200c-5p, hsa-miR-218-2-3p, hsa-miR-218-5p, hsa-miR-25-3p, hsa-miR-3120-5p, hsa-miR-32-5p, hsa-miR-320a-3p, hsa-miR-326, hsa-miR-363-3p, hsa-miR-3657, hsa-miR-367-3p,
hsa-miR-3908, hsa-miR-3943, hsa-miR-4280, hsa-miR-4323, hsa-miR-4421, hsa-miR-4433a-3p, hsa-miR-4433b-3p, hsa-miR-4669, hsa-miR-4722-5p, hsa-miR-4743-3p, hsa-miR-486-5p, hsa-miR-5010-3p, hsa-miR-5047, hsa-miR-532-3p, hsa-miR-550a-3p, hsa-miR-550b-3p, hsa-miR-5699-3p, hsa-miR-584-5p, hsa-miR-592, hsa-miR-597-3p, hsa-miR-6081, hsa-miR-6748-3p, hsa-miR-6764-5p, hsa-miR-6769a-3p, hsa-miR-6888-3p,
hsa-miR-7156-3p, hsa-miR-758-5p, hsa-miR-873-5p, hsa-miR-92a-3p, hsa-miR-92b-3p, hsa-miR-939-5p
